Organism: Mus musculus
Source: ChIP-Atlas target genes
Method: ChIP-seq peaks within 1 kb of the transcription start site, averaged over public experiments; at most 1,000 genes are listed

Genes ranked by mean peak score (1000):
Asmt, Mef2a, Rapgef6, Hdac5, Oasl1, Klf6, Ankrd40, Klf7, Pop5, Nr4a1, Hdac9, Bcl9l, Cox20, Kcnn2, Sde2, Ccnl1, Rhob, Sil1, Kbtbd12, Unc119, Ywhah, Rhobtb1, A930033H14Rik, Sag, Zfp708,
Tulp1, Ppp6r3, Cox14, Sspn, Trib1, Ankrd34a, Mybphl, Ptp4a3, Jun, Trappc2b, Pcare, Plpp7, Vmn2r4, Grina, Zfp469, Wdr17, Ckb, Crem, Slc3a2, Ckm, Ktn1, Atf3, Virma, Rheb, Trim72,
Nr4a2, Rs1, Pkd2l2, Kdm4c, Pcbp2, Asph, Slc2a4, Neurl2, Ctsa, Myadml2, Clu, Zfp24, Prickle1, Per1, Bzw2, Ankmy2, Pnrc1, Slc1a2, Prelid3a, Paxx, Kcnj9, Sema6c, Tob1, Dact3, Rtbdn,
Proser3, Hspb6, Prkacb, Ehmt2, Celf4, Slc44a4, Syt1, Arr3, Id1, Vps37c, Laptm4b, Prxl2c, Atosa, Fnbp4, Gins2, Tcta, Rhoa, Atp1b2, Zbtb18, Dzip1l, Cfl1, Rbfox3, Sptb, Kcne2, Hmga1b,
Hmga1, AW549877, Cul3, N4bp2l2, Rpl10a, Nav1, Fam53b, Cntn1, Ppp1r1a, Rpl41, Acsl1, Cstad, Zfand5, Tmed1, Rps29, Sbk1, Pdzph1, Trim33, Trim54, Cdpf1, Arf2, Lrrc14b, Ctbp2, Sf3b3, Cog4,
Ehbp1l1, Ndrg3, Lbhd1, Pde6a, Fyco1, Arhgap10, Prkag3, Snap25, H2bc8, H2ac8, Klf11, Klhdc1, Lgalsl, Mcoln1, Slmap, Palld, Lgmn, Magi2, Gtpbp2, Rem2, Tomm40, Mpc1, Lmod3, Actr3b, Ppfia4,
Lmod2, 1600014C10Rik, Abcd2, Fscn2, Hmgn1, Raly, P2rx5, Hspb8, Grk1, Taf5, Gabrb2, Fam169a, Fam110b, Smyd4, Rpa1, Rd3, Kcnn1, Myod1, 2310022A10Rik, Zfp143, Tmem182, Syne1, Lrp2bp, Calhm5, Lrrc8c,
Drg2, Perm1, Klhl31, Hspb2, Cryab, Ube3d, Myo1c, Arid3b, Fsd2, Syncrip, Clic5, Tpi1, Ky, Xirp1, Cldn12, Rbp3, Homer1, Klhl40, Stx16, Tcea3, Lnp1, Chchd5, Camk2a, Hspb1, Dennd10,
Cavin4, Lmo7, Ilf2, Klhl41, Trpm4, Hrc, Unc45b, Inpp4b, Amotl2, Syt11, Fabp3, Dennd4b, Synpo2l, Gyg1, Ppm1j, Rbfox2, St3gal1, Atl2, Hspb3, Erln, Reep1, Ppp2r3a, Tor3a, Tnnc1, Aqp6,
Klf2, Nbea, Wbp4, Elf1, Dmpk, Bmpr1a, Osbpl3, Pkig, Sec24c, Tpm2, Prmt5, Obsl1, Inha, Pgk1, Mafa, Ksr1, Dbt, Otud1, Cdsn, Abi2, Tuba4a, Cops7a, Rap2b, Eif4e, 3425401B19Rik,
Synpo2, Ache, Mrpl44, Cfap418, Slc35a4, Nudt15, Apbb3, Snx16, Xtbd1, A930018P22Rik, Mylpf, Ldb3, Inppl1, Ston2, Elmo2, Dffb, Cep104, Styxl2, Asb16, Ctnna3, Ogdh, Apbb1, Sema4d, Camta1, Zcrb1,
Pphln1, Rd3l, Tmod1, Ccar1, Smyd1, Pex3, Adat2, Mat2b, Maco1, Cyb5r1, Tbl1xr1, Klhl30, Ryr1, Lrrc20, Fhip2a, Alas1, Yipf7, Pmvk, Rab31, Tnnc2, Tanc1, Fra10ac1, Rbfox1, Lyn, Srpk3,
Rhbdf2, Osgepl1, Pigc, 4930558K02Rik, Txlnb, Pld4, Ckmt2, Slc35b1, Slc25a4, Myog, Rgs3, Mustn1, Lrrc39, Hint2, Trib2, Polg, Bambi, Aknad1, Asb2, Heatr5a, Fkbp4, Casq2, Epb41l2, Sbno1, Mypn,
Klhl33, Myh7b, Tcap, Psat1, Ccdc141, Zfp532, Smim20, Nrep, Agl, Eef1a1, Med23, Utp3, Dnajb1, Smpd1, Chrna1, Mllt3, Gm13290, Gm13289, Gm13285, Crebzf, Knl1, Hes6, Gm13288, Gm13276, Plekhg2,
Cpsf1, Krr1, Zswim6, Zfp46, Thoc6, Cox6a2, Sap30bp, Recql5, Sacm1l, Sgk1, Spata31e2, Gatm, Csrp3, Ccser2, Aebp2, Sik2, Sgcb, Srpk2, Rhpn2, Filip1, Zfp947, Ccdc80, Ampd1, Tmem109, Zbed3,
Uap1, Txnl4b, Hspa1l, Hspa1a, Dhx38, Usp2, Fezf1, Ttn, Zfp397, Sike1, Zfp382, Gm13283, Gramd1b, Cnep1r1, Ndufs7, Mief2, Cul5, Pygm, Snai2, Tas1r1, Kansl1l, Abra, Smarcb1, Nrap, Mybph,
Gck, Pja2, Lsm14b, Htra2, Deptor, Dusp16, Clk3, Klhl18, Kif9, Ap1g1, Ldha, Mat2a, Dag1, Cenpu, R3hdm1, Dcps, Kctd5, Ddn, Ankrd23, Cyp4x1, Agbl5, Adam19, Ifnz, Vma21, Ap2a1,
Nnt, Mcrs1, Dguok, Lmcd1, Zap70, Ttc9, Arhgef2, Lmna, Nsfl1c, Kmt2a, Ankrd1, Plec, Zfat, Creb5, Poldip3, Slc39a13, Atosb, Rpgrip1l, Fto, Dnajc16, Pip4p1, Ckap4, Pgpep1l, Art5, Krtap1-5,
1700001K19Rik, Uso1, G3bp2, Aig1, Sgcg, Rtl8a, Napb, Mrpl1, Dram2, Cept1, Zc3h6, Snx7, Ube2j2, Cep120, Mdm2, Dcdc2c, Thrsp, Usp30, Hspbp1, Cstf2t, Erc1, Tnni1, Kcnv2, Dbndd2, Mtf2,
Mtg1, Smim11, Rint1, Mosmo, Uspl1, Ube2m, Wdr70, Gm12500, Farsa, Ampd2, Lsmem2, Ddost, Capn1, Gipc1, Ak1, Tuba1b, Rab11a, Nme1, Slc33a1, Chordc1, Mrgprf, Fam149b, Ecd, Serpinb8, Mylk3,
Tmf1, Tmem242, Rcan1, Myo18b, Gtf2i, Akt2, Dcp1a, Mterf1a, Macrod1, Sugct, Mplkip, Pik3c2g, Elf2, Zfp366, Sf3a3, Cse1l, Rgs20, Mfsd2a, Kcna2, Ghr, Cds2, Zfp882, Tbp, Eif5a, Akr1b1,
Samd11, Rmdn1, Lta4h, Rbms3, Nuf2, Gm13272, Proser1, Nhlrc3, Mettl26, Dynlt2a2, Dynlt2a3, Slc38a7, Gamt, Fpgs, Bet1, Otud7b, Eif3f, Polq, Dusp8, Myom2, Csrnp2, D5Ertd579e, Jph2, Msh3, Map3k12,
Dhfr, Hsdl2, Wbp2, Gm13287, Ift81, Gm13275, AI987944, Btbd8, Tnnt2, Tatdn3, Nsl1, Elavl4, Atxn7l1, Rps27rt, Rab13, Emp1, Bicdl1, Tcte3, Tbpl1, Eif1ad8, Tmem9, Nipsnap2, Sfi1, Mrpl39, Ctnnb1,
Cmbl, Trim69, Myo10, Chchd1, Ulk2, Acp6, Myo18a, Lrrc30, Prkag2, Vps13d, Rgl2, Art3, Prkab2, Prkar1a, Hjurp, Galk2, Cops2, Cbx5, A730008H23Rik, Tacc2, Pdk3, Fitm2, Cox7a2, Lrrc38, Dhrs7c,
Adprs, Rbfa, Nt5c2, Mmp25, Usp36, Hjv, Dusp3, Adck5, Snx18, Rgma, Mrpl20, Eif3e, Fcrlb, Tmem123, Dpy19l4, Ccdc107, Azin1, Ccdc126, H3c1, Zfp623, Ripply1, Tbx3, Rp1, Limch1, Ermard,
Atp1a1, Man2a2, Hcfc1r1, Rasgrp3, Kat6a, Gjd2, Gadd45gip1, Dad1, Cox5b, Abhd4, Asah1, Map3k7cl, Alyreffm8, Alyreffm7, Alyreffm6, Banp, Trim55, Myom1, Jmjd1c, Bcar3, Arl4c, Zfp560, Tex14, Sema3d, Dusp28,
Dclre1c, Coro6, Sync, Smg8, Haspin, Calm2, Ncald, Cpq, Cfap20, Myoz2, Lims1, Dgat1, Tmem101, Zfp455, Wdr25, Wars1, Myl1, Nfkbiz, Hspa8, Rbm25, Mterf1b, Hivep1, Wdr36, Med16, Ermardl2,
Zcwpw2, Azi2, Il16, Snx17, Eif2b4, Cltc, Vps51, Ndufc1, Cdc73, Oga, Mrps31, Denr, Slc9a9, Dcaf10, Utp14b, Rps6ka2, Odc1, Get1, Fis1, Acsl3, Ermardl1, Rexo1, Mtus1, Ets1, Glo1,
Ccdc88a, Nxn, Gprc5c, Ppif, Mau2, Got1, Alg14, Rimbp3, Lrrk2, Alyreffm5, Xpnpep1, Tas2r134, Hspa5, Chn2, Runx1, Slc25a24, Acp2, Tia1, Sertad2, Zfp433, Tbc1d15, Gm32687, Pbld2, Hnrnph3, Ccnt1,
Jam2, Eps15, Kmt2c, Ubn2, Pgam2, Med6, H3f3a, Shisa2, H2ac19, H2ac18, Gmfb, Tmem120b, Ovol3, Nol4, Des, Dennd2b, Cnpy3, Alkbh7, Tasp1, Ndufb5, Mrpl47, Psmf1, Hlcs, Dux, Cfl2,
Csnk1g2, Chkb, Mynn, Tle4, Rpl27, Rnf7, Ints14, Tox4, Rab2b, Pvalb, U2surp, Dhx8, Mmadhc, H1f3, Dusp26, Zfp959, Col1a1, Safb2, Safb, Wwp1, Pemt, Gm14137, Fam13b, Esyt2, Diaph1,
Speer4f2, Carm1, Ttc4, Zc3h11a, Zbed6, Slco5a1, Mlxip, Kpna3, Jsrp1, Iqch, Gadd45b, Ap1ar, Aagab, Mtres1, Anapc10, Abce1, Sec24a, Gapdh, Speer4f1, Psmg2, Hdac11, Cep76, Cav3, Birc6, Ube2i,
Phospho1, Mmd2, Ints10, Dync1i2, Apool, Tnnt3, Pafah2, Naca, Hivep2, Fbxw8, Lamp1, Arhgap24, Top1mt, Spty2d1, Pld1, Alkbh3, Zfp963, Tmem267, Srsf7, Paip1, Shank1, Gngt2, Tecr, Lrif1, Slc39a3,
Fmc1, Arl6ip5, Mrpl21, Ighmbp2, Trim16, Mob4, Kat6b, Bag3, Afg3l2, Ssbp2, Chrng, Ppp6c, Kat8, Snx3, Rgs7bp, Dph6, Ccdc57, Ets2, Dnase1l1, Polr2j, Pxmp4, Or13d1, Atg101, Zfp516, Srp19,
Mettl23, Ift46, Eif4e2, Cdc25a, Zfp335, Ppp1r11, Dyrk1b, Pdap1, Cxxc1, Bud31, Ube3c, Taf1d, Bkgd, Urgcp, Trak2, Rdh14, Mtpap, Kmt2d, 6430548M08Rik, Tbc1d16, Rnps1, Lnx1, Ccdc40, Vps18, Ubr4,
Tubgcp6, Slc12a8, Rrp36, Rreb1, Eif4a1, Dus1l, Atad2b, Yme1l1, Tcf3, Mastl, Gprin3, Osbpl9, Extl1, Dst, Cox5a, Cpap, 9930111J21Rik2, Zdhhc3, Ndp, Exosc7, Vps52, Rps18, Mical1, Ppfia2, Polr1has,
Polr1h, Tmem229a, Stk40, Spink10, Pxk, Mrpl34, Mef2c, Fbxo38, Ankrd46, Abhd8, Mdc1, Homer3, Mad2l1, Hook2, Haus6, Calm3, Aktip, Rpl3, Psmb3, Insr, Gnat2, Ccny, Hspa9, Srsf3, Sh3gl1,
Got2, Fam227b, Dtwd1, Cfap298, Prcp, Ddias, Cxxc4, Tnni2, Rnf10, Mapk14, Man2c1, Ddx23, Ablim1, Zfp317, Vta1, Rom1, Inpp5e, Idh2, Eml3, Dtwd2, Calm1, Cacng1, Abca1, Epc1, Cdc42ep2,
Stn1, Plekhm3, Plac8l1, Gm3646, Psmd3, Fam53a, Rev3l, Mrpl30, Mitd1, Cyp46a1, C2cd5, Smarca5, Ppp1r3a, Tafa5, Puf60, Pla2g4e, Myh3, Tars1, Rbl2, Eloa, Coq9, Coq8a, Ciapin1, Tmem117, Nexn,
Exd2, Ank2, Wapl, Tcea1, Rubcn, Rrp15, Rps12, Rbm17, Mphosph10, Mcee, Irak2, H2bc6, Fyttd1, Dnajc11, Crbn, Zdhhc24, Xrcc6, Uxs1, Rnf24, Osbp2, Desi1, Actn3, Nqo2, Lrig2, Znfx1

Factor: Mef2d (myocyte enhancer factor 2D)
